DG(24:1n9/0:0/18:2n6)
Homo sapiens, Harmonizome dataset HMDB Metabolites of Enzymes

Link: http://www.hmdb.ca/metabolites/HMDB56268
Set type: metabolite
Association: protein-metabolite associations by manual literature curation
Measurement: association by literature curation

Genes (108):
PNPLA3, RAF1, LIPE, DEF8, ROCK1, PLPP1, LIPC, LIPG, DGKA, PRKD3, ARAF, DGKH, SGMS2, CEL, RASSF1, DAGLB, VAV2, UNC13C, MOGAT3, MYO9B, PLPP3, RASGRP1, DGAT2L6, ARHGEF28, GMIP,
DGKI, PRKCE, PRKCB, PRKD1, RASGRP2, KSR2, ARHGAP29, LPL, PRKCI, BRAF, STAC3, PLCH1, TNS2, PRKD2, PNLIPRP3, MOGAT2, CIT, PLEKHM1, CDS2, CDIPT, PLCD4, ROCK2, PLCB2, PLCD3, PGS1,
DGKK, DGAT2, UNC13B, TRPC7, AWAT1, PLCE1, PRKCQ, PRKCG, CDC42BPG, RAPGEF2, PCYT1A, PNLIPRP1, PLCH2, AKAP13, CDC42BPB, PRKCZ, PLCB4, DGKE, MOGAT1, KSR1, DGAT1, PLEKHM3, PLCB3, TRPC3, PLPP2,
SGMS1, ARHGEF2, DGKB, PLCG1, AWAT2, PRKCH, DAGLA, AGK, UNC13A, DGKD, PRKCA, GAL3ST1, CDS1, PNPLA2, PLCD1, ARHGAP45, PLCZ1, SLC27A1, PLCB1, DGKG, CDC42BPA, RASGRP4, LIPF, DGKQ, PLCG2,
TRPC6, PITPNM1, PRKCD, PNLIP, CHPT1, PNPLA4, PNLIPRP2, VAV3
